# ZFHX2 (zinc finger homeobox 2) (part 2 of 3)

Organism: Homo sapiens
Source: GTRD 20.06
Method: at least one ChIP-seq meta-cluster of the factor in the promoter, -1000 to +100 bp from the transcription start site

Bound genes, continued:
ENSG00000228782, ID2, LIG4, BMP4, DAB1, AC007663.3, TBR1, ARAP3, KIFC3, CBR3, EXTL2, AC092118.2, ACSF3, ARID1B, ENSG00000279173, PPT2, AP003068.1, AC105415.1, PEBP4, NRIP2, HLTF, ENO1, LMO4, SMIM10L2A, CCDC169,
RGMB, CCDC71, NPTX1, ZNF830, ENSG00000272762, ZGRF1, HDAC1, AMPH, HOXB9, DNPEP-AS1, GFY, ENSG00000256646, INTS3, LRIG3-DT, LINC01101, PPP1R13B-DT, ENSG00000184012, SOCS2, CLSTN3, HSP90AB1, CHRNB4, PARD6G-AS1, ZBTB33, MRPS30, LINC01819,
GAS7, PLA2G15, MYL6B, ABCA2, SMS, YME1L1, CHILL1, CT75, ENSG00000231916, YOD1, VPS72, AKT1, TIGD7, LAMA3, SF3B5, DENND3, SRR, ENSG00000258569, RYR3, DIDO1, KBTBD6-DT, PRPS2, LINC01823, RWDD1, PSD,
PPARD, ENSG00000230385, SLC16A4, ENSG00000236200, COX6A1, IL10RA, C19orf38, ADAR, MEIS1, JADE1, ENSG00000223635, CLTC, GCLM, PCDH18, CBR3-AS1, EIF4H, HAPLN1, ZBTB37, BCORL1, PHC2, ATP5PF, TBC1D32, KMT5A, AC005779.2, NHLH2,
SSB, POLR1C, BICD1-AS1, AC018521.7, IQCH-AS1, H2BC12, B4GALT5, WNT9B, ID2-AS1, LRRK1, PRR5-ARHGAP8, TGDS, CPLANE2, ST3GAL3, RGCC, CATSPERE, CAPZA1, FENDRR, DNAJC5, INSYN1, PRRX2, RPS12P7, FBL, RANBP1, POMGNT1,
AC026954.3, DCBLD1, RETREG2, ANTXR2, LINC00863, GAD2, H4C3, MCM9, ZMYND19, HMGN2, ANO9, SND1, FBRSL1, PACSIN2, GLIPR1L1, ZNF2, ENSG00000266575, ENSG00000255254, ANKRD17, CNN2, MTA1, SAFB2, VAV1, LPAR2, CYREN,
CAPN12, SCN7A, NOTCH2NLA, HPS1, TUBA3FP, CD47, NFKBIZ, SMPD4, KCNK13, C16orf89, CCNI, WRN, CYP2F1, RCBTB2, DEFB135, NEK9, NREP, AC011815.1, UBE2E3, XAF1, ENSG00000217801, HPCA, ERP29, PHLPP1, EVL,
ENSG00000272772, ENSG00000166848, ENSG00000233203, STAU1, AC010735.2, TRMT1, DNAJC2, TBC1D17, VDAC2, ENSG00000267148, ENSG00000180019, ATAD3A, STMND1, ZNF789, HGFAC, ENSG00000237004, KL, BTAF1, TSG101, AC006449.1, RTN1, ENSG00000280053, CCT4, C21orf91, SLC29A4,
ODC1, RHBDF2, ARHGAP31, EN2, RANBP9, ZBTB40, SMC3, ALDH3A2, GTF3C4, AC105265.3, NR6A1, FIBCD1, ZNF8-ERVK3-1, VLDLR-AS1, GTF2IP12, LOC105371240, VWDE, SAMTOR, PUS7, TRIO, TUBG1, AC009041.4, NEBL, ENSG00000188002, TIMP1,
SGK1, GPAM, YAP1, ZNF808, B3GNT8, ENSG00000249743, TRAV12-2, AC011466.1, LCLAT1, ENSG00000254732, ZFC3H1, RASSF3-AS1, PDXDC2P, OLA1, ENSG00000270299, NEUROG2, MPP3, PTPN13, DIPK2A, ENSG00000251450, ENSG00000227873, AC078846.1, HSPA12A, BSG, MEGF9,
NINL, ENSG00000257126, ENSG00000249141, WDR82, TRPV4, ENSG00000232912, PRKCD, SLC16A3, PLEKHA4, DEDD2, CKB, PRELID3A, GMCL1, LOC124900275, HEYL, ZNF860, MAU2, MAFA, MEGF6, EPHA8, ENSG00000142539, CARNMT1, RAD9A, PPM1J, INAVA,
ETV3, GRK3, MAP4K3, SLC22A17, CLEC2B, ZNF628, LMO2, MIR762HG, DHCR7-DT, XPA, NUDT3, FXYD7, NIPSNAP2, SCAMP3, MADCAM1, MATN2, DNMT3A, LURAP1, SMARCC1, RUBCNL, XYLT2, AL355297.3, EIF4G3, ACOT13, MRS2,
NEMP1, ENSG00000278745, CYFIP2, AL118558.3, TNNT3, APBA3, ENSG00000257488, ENSG00000257808, GPSM3, VAMP3, EFNA5, JDP2, SIK2, AL034548.1, SIN3B, GJA5, NDEL1, LINC01605, CACNA2D3, SH2B1, RGS12, TRAPPC2B, SERPINB8, RIIAD1, MDK,
ADAMTS13, ENSG00000271616, VTRNA1-1, LOC124905119, UBB, KDM3B, ZNF354C, AC026691.1, SLC37A1, RAB7A, DNM1, SDHD, AC006116.5, ENSG00000248101, WEE1, DTNA, TTC5, MRPS2, FAF1, ILF3, ENSG00000228323, LMNB1, FKBP3, AC011498.1, TMEM143,
CTF1, SBNO2, PTGES3L-AARSD1, GNG5, MCCC1, PTPRF, AHNAK2, KATNB1, AP2B1, CDC42, TATDN3, DDX50, GAS6, BASP1-AS1, AC020558.1, PCCB, ULBP1, CPN2, MIR2113HG, ENSG00000240338, RPF2, MARCHF6, TSC22D1-AS1, SLC9A2, LHB,
POFUT2, KLHDC10, KCNH2, EEF1A1, ENSG00000251026, ZBTB8A, CHKB-CPT1B, NOCT, CROCC, TFR2, PAX8, ZEB2, TRAF4, MIR3181, SAMD10, ZNF490, SEPTIN8, CHRNA1, TBC1D25, EIF2B2, PIK3C3, PDE7B, TMED7-TICAM2, MGST3, TTK,
SPOP, XIST, NNT, CD276, BRD2, PLS3, TRAPPC6B, NUDCD2, SIX2, UCHL1, ENPP5, ZCCHC17, MTPN, YIPF7, NDUFC2-KCTD14, INTS4, CENPM, KIAA1143, NUP153, ENSG00000272931, EPPK1, SNX6, NKIRAS2, FBRS, LOC100288637,
AL020996.1, ATF7-NPFF, LINC02739, PTENP1-AS, BCL7C, IMPDH2, UBA52, PELI3, ENSG00000260774, ENSG00000279259, ZNF417, SLC25A42, MIR139, RSPRY1, SFRP5, ZNF761, NUDT14, LIN28B, CRTAP, POFUT3, PCGF3, SAXO5, AC091271.1, ENSG00000237601, STX4,
FAM53A, ODF2, NTAN1, ZNF597, UNC80, ATN1, FBXW5, LINC01586, IGBP1, SNED1, MAPRE3, RNF217, RNF157, TRIB1, BMP8B, MAEL, PAWR, HMGXB4, ZEB1-AS1, ENSG00000272752, HDAC4, GRB7, CENPP, TGFBR3L, NDUFA7,
FXYD6, ZNF202, MROH5, SLC44A3, ENSG00000251301, NFKBID, CEP350, NCKAP1, HUWE1, RPL39, MIR6763, MEF2C-AS1, ACP6, ACOXL, OAZ1, DTD1, ENSG00000269476, SFXN5, WDR83OS, LPCAT4, ESYT2, CCKBR, OSR2, SNX27, C8orf58,
INSR, AF129075.2, SRRT, AP001107.3, FBXO15, MCTS1, CEP19, ENSG00000216621, NEURL2, HILPDA, TRIT1, LDAF1, PGLS-DT, CIB2, MCL1, ZC3H12A, ENSG00000282718, ENSG00000253959, SCAI, TRAJ56, VAPA, CRK, KBTBD7, ACOT7, DNAJB14,
ENSG00000279901, AC009403.2, CTXND2, PSTK, HDAC6, CNR1, SNX33, PDCD10, ENSG00000268790, PTPN4, WDFY3, DIMT1, ELN, UBE2T, NAA60, DENND4B, TMEM219, PRKG1, BAG6, LRIG2, GLI3, ENSG00000232756, GATA6, TOMM22, CCNH,
CRACR2A, AL050403.2, AL590235.1, TDP1, COG5, PRAME, GPSM2, ENSG00000224093, FCHO1, FRS3, LOC101929494, ARHGEF12, FAM120C, NIPAL2, PCLO, ENSG00000258086, SERPINE2, PRKCQ, CYB561, CPEB1-AS1, ELL2, TMBIM1, NRCAM, MYO7B, MIR375,
CDC40, PNMA2, NGFR-AS1, VEGFA, RNU4-41P, HTRA3, RBM38, RCOR3, RALB, RALBP1, SMTN, KANSL3, LINC03234, TSEN54, H2BC6, SCAMP5, OGFR, CRCT1, TRDMT1, NR2F1, CIITA, CS, CRIPT, AC009041.1, BUD13-DT,
LOC124903255, ENSG00000273537, AL162386.2, ENSG00000270591, ENSG00000220725, SYNGAP1, TTC4, UBE2E1, CDKL1, C20orf204, ZNF235, SHF, PPM1D, FGF2, RNH1, ENSG00000259066, AP000892.1, CEP76, DENND3-AS1, ITGA6, OXA1L, PTGES3L, KCNA3, ENSG00000261442, USP14,
ZNF470, DNAJC6, RIC3, ENSG00000267748, MIR367, GNGT1, HMG20A, NUDT2, HEBP2, ZNF584, CACNA1G, PHF1, STAU2, CCSER1, LRRK2, SEPTIN7P9, SERF2, RSRP1, HOXD1, LOC124905092, SUN2, RCCD1, MIR6860, HERC3, CPT1B,
NUF2, GH2, LOC124900256, C4orf36, PREB, AHRR, ARC, BRWD3, RN7SL523P, CTDP1, CASZ1, WBP1, RNASEH1, VEGFB, TTC8, DGCR5-1, DNAJB12, C22orf39, ENSG00000266155, PLAAT1, TMEM184A, KANSL1-AS1, XTBD1, KCTD6, PRTFDC1,
CCDC77, AL645939.4, RNA5SP89, UPP2, HUNK, ARHGEF10, EPB41L2, RPL34, SRSF6, DPF2, ESR1, AL358473.1, ACP2, ENSG00000249572, KATNBL1, PTPRU, PYY2, NR4A2, NEDD4, SLC2A8, MSI2, RDX, ENSG00000230710, NCOA7, MAP2K2,
PPIP5K2, LINC01399, DNAAF19, GM2A, ENSG00000198948, KLHL12, RNU6-89P, ASB2, CDH4-AS1, TSSC2, ASGR1, ENSG00000111780, APP-DT, AC084398.2, ENSG00000231188, ZNF436-AS1, IRX3, RARA, SP1, GTF2A1-AS1, TOM1L2, IRF1, ECHDC1, SMAD3, TNFAIP2,
ECE2, ENSG00000256825, ARRDC2, KPNA1, ENSG00000254678, SARNP, P2RX7, AC079610.1, WRAP53, DNAJC1, GCNT2, SDE2, ZNF557, MIR6781, ZFP14, BCL11A, AC118755.2, PTPN1, ENSG00000276087, STAT3, RUVBL2, G3BP1, ARHGAP5, MIR6815, AL031670.1,
GALE, SNAP91, RIT1, AC013731.1, PARN, PNCK, KIF15, TIMM8A, MDN1, PAQR5-DT, TGM5, AP001160.2, ARL4D, NUDT17, ZNF667-AS1, TTLL3, CIBAR2, GADD45B, B3GALT4, LY6H, TOP3A, MALAT1, EDRF1-DT, NDUFB10, ENSG00000278872,
MFAP1, CLCN3, BMPR2, KDM7A, CAB39, ENSG00000264300, TENT4B, THRA, HDAC7, CYP21A2, AGAP2, MNAT1, MIR6821, KLK1, MAGI1, SPATS2L, BTBD19, RNU6-92P, PRMT1, AGPAT1, ENSG00000226756, CPEB4, AL023803.3, TAGLN2, RNF121,
AC027682.6, PSPH, PDGFRB, ASXL1, GHR, NEK8, FNBP1L, PLLP, AL096869.3, ENSG00000268230, MTMR12, EPG5, RUNX1T1, PDXK, TMEM65, SNAPIN, EIF2AK4, CLASRP, GDF11, ENSG00000226644, DIPK1B, ENSG00000203706, BRPF1, CYP4F3, ENSG00000267199,
GLA, NXN, AC011495.3, SECISBP2L, AF129408.1, RAB12, ENSG00000238045, GRAMD1B, ACTB, HTR6, ENSG00000169093, CAAP1, NCAPD2, PELP1-DT, FYCO1, FAM20C, AC093642.1, ENSG00000254286, RPS2, PBLD, AC079148.1, KSR2, SNHG7, UBA6, PTHLH,
THBS3-AS1, ZBTB14, TNIK, RGS5, ETFDH, SPC24, PTBP1, PELI2, KAZN, MIR4757, KCNK4, MAP1S, KRT9, LRRC2, SPOUT1, ACE, MED26, MTX3, PUM2, TUBA8, BARX1, LYRM9, MDM2, AC006213.2, CHCHD4,
SNRPD2, GNL1, ZNF850-DT, RNU6-194P, ENSG00000225675, ENSG00000267059, AC134312.4, SNX1, TEKT5, PGBD5, MYO1F, RUNX3, TXNDC17, PELP1, TGM2, BCR, ENSG00000279450, ZNF688, ENSG00000267140, EBNA1BP2, AC053503.5, PIP5KL1, RER1, KLK6, ENSG00000226355,
TSNAX-DISC1, ENSG00000264070, ENSG00000228432, ENSG00000278451, FNTA, HAT1, XPO6, AC130456.1, LINC00471, CPNE5, RNU12, ANXA6, HNRNPH1, GNE, UBAP2L, GTF3C5, ACHE, RGS2, KMT2C, CIMIP5, FCHSD1, PRUNE2, CHD4, PCGF1, RREB1,
ATG7, SF3B4, API5, CCDC86, CHP1, ARL1, ENSG00000004866, EIF4EBP1, FKBP8, MRPL37, GPCPD1, ERMARD, TRMT44, SNRPD3, EMP3, ECHDC2, KRR1, KCNJ5-AS1, ENSG00000271707, NDUFS2, VPS16, FBXO34, IQGAP2, CCNK, DNAJB13,
UQCC5, AC008686.1, TOX4, SLBP, COX15, TTC14-DT, AOPEP, AP002807.1, BLTP3B-DT, TAF15, NUCKS1, DTNB, ERF, TMEM26, RIPOR1, ZNF398, USP31, RPH3AL, ZNF470-DT, GPD1, TRIM69, CYTIP, OLFM2, FOXN4, TNFSF13,
ANKRD13A, ABL2, AC002470.1, AP004609.3, LINC02210, LLPH-DT, ARHGEF18, MIR548J, ATXN7L1, PRKCQ-AS1, TMPO, MUC3A, ESRRA, TMEM94, CTBP1, AFTPH, EFCAB5, RIC8A, ARIH2, CSNK1G3, RRM2B, AL355472.2, RARA-AS1, FMNL1, RN7SL649P,
SYPL1, KLF10, STK26, GATA4, AP000432.1, TRIP12, ATP6V0D1-DT, KBTBD11-AS1, MSL2, FBXO44, CAPS, ENSG00000252839, ZNF799, DXO, PILRA, ARHGAP32, AC010280.1, SLC1A2, TRMT61B, UBE2D4, LINC00687, STRN4, RTTN, ENSG00000225446, MARCHF10-DT,
MGAT4B, APPL1, PABPC1L, CDC23, LOC389199, TZMP1, FAM185A, LINC01648, IFT74-AS1, RCL1, BIN3, PIN1, RGS16, AC116351.2, SIRAL2, LNCATV, APCDD1, RAB43, FECH, CX3CL1, NCOA5, IFI30, MIEF1, LRRC51, LOC124904411,
UGP2, GINS3, ENSG00000276528, FAM86JP, SPATA33, SLC30A6, ECM1, PIGL, MYO15B, ENSG00000233483, CPE, C1D, FAM174B, TAF1B, ENSG00000255872, DPYSL2, LINC00466, ENSG00000184414, ENSG00000270673, TTBK2, TRIM3, MYADM, LARGE1, YPEL2, AKAP12,
RAB4A-AS1, ASS1, ENSG00000256248, GET3, RTL10, TMSB10, ENSG00000261420, AC140725.1, MNMIP1, PRDX2, RNF145, THAP7-AS1, MIR6504, RABL6, VPS13D, ENSG00000256950, LOC124904522, AL133387.1, SLC25A27, NEUROD2, VSIR, EHMT1, PARP8, ROR2, RAPGEF3,
UBE2C, SPRY2, AC008569.1, TDP2, NPIPB2, AL583722.4, FGF1, PLEKHO1, TMEM63B, SNHG1, NTNG2, CDH2, PIK3R4, HSPE1-MOB4, SYDE1, IKZF5, ENSG00000255292, BIRC3, KRT13, TMBIM4, G0S2, TCOF1, LMBR1, EVPL, LTAP1,
TAF4, LRP3, CENPU, KCNC3, CFAP73, FXYD6-FXYD2, PARK7, ENSG00000203761, ASIC2, ATG10, ENSG00000250299, ENSG00000253653, IGFL4, ENSG00000271192, EXTL3, MEGF8, ALAD, LINC01354, VPS33A, PML, RBM39, PLOD3, SEMA4A, ENSG00000269054, KHK,
HES6, PPP1R13B, HSPD1, FP565171.1, PEX26, FHL3, PQBP1, SNORD43, ENSG00000267475, RNF103-CHMP3, ADAT2, ANKHD1, FGFR2, MSTO1, RPL26, ZNF229, HMGB3P22, UBXN7, NGEF, TCF23, EDC4, LINC02614, CLK2, HEMK1, TCAF1,
GABRA2, ADGB, DBNDD1, AC108448.1, HEMK2, PIPOX, MTMR4, ENSG00000234174, ADD3, CYP2T1P, ARHGEF7, ST6GALNAC2, TRADD, SPATA2, USP30, LRATD1, ENSG00000260148, DACT1, GUCD1, NR5A2, LMX1B-DT, ENSG00000279631, PLXNA2, MIR3180-4, ACADS,
GRM5, CAV2-DT, ENSG00000251131, EOLA2-DT, GPHRA, CALCOCO2, FRMD1, GLMP, SLC39A1, UBE2O, ZNF540, DRC3, AC004895.1, C11orf71, GOLT1A, BATF3, HEXA, ENSG00000248245, DOCK5, HAS3, DNPEP, RELL1, ENSG00000279708, MZF1, COQ9,
AC004233.2, MAP1LC3B, ENSG00000263709, MAPKAP1, SHPRH, AC053503.4, NOL6, CA11, BTN3A1, SESN2, CABLES2, GID4, LINC02029, ENSG00000280987, AKAP7, FMC1-LUC7L2, TMEM220, LOC105369728, ENSG00000270136, MMP2, ENSG00000063587, NRGN, HNRNPDL, KDM5A, SRRM1,
DOCK2, CCNL2, CACNB2, SLTM, ENSG00000228144, ATP5PD, EVPLL, SPOCD1, ENSG00000267395, AL135905.1, PTPA, ALG11, UTP11, RMND5A, ZMIZ2, PHKB, SNHG11, MOGAT3, SGO2, HSD17B14, ANKRD20A5P, PCED1A, H6PD, SEMA6D, OSGIN1,
SULT1A1, ZEB1, MYH14, ENSG00000248222, FBXO27, FBXL5, MARK1, SIVA1, MAN1A2, MMS19, OS9, ENSG00000283151, FDPS, PDK1, AC026726.1, MAPK8, TMEM184B, ZNF488, SELENOO, ENSG00000225386, TCF3, SRP9, LAP3, RERE, LOC124906712,
MLF2, EBF4, ARHGAP21, GUSB, ENSG00000273272, ZBTB10, NAGLU, BTBD6, ENSG00000231441, POLR3B, LINC02683, ZNF148, MIR583, TSNAX-DT, PIK3R2, ENSG00000248127, CNOT6L, TMEM245, CAP2, SMTNL2, APOBEC3H, NLRX1, SMO, ENSG00000254973, AC124067.1,
CFAP90, PSMA2, LNX1-AS1, POC1A, AL117190.2, BLOC1S4, TMEM161B, GLDC, PLEKHG2, OGFOD3, TMEM259, SASS6, TRABD, CNNM1, PBX2, JAM2, ENSG00000235050, ZNF395, DPY19L2, AL513211.1, CFL1, NPDC1, ZNF207, DUSP22, TBKBP1,
SMPD2, AC018653.3, HOXA7, MRPL27, ENSG00000254829, PRKRA, MRPL54, ZNF691, MLXIP, TBC1D9B, ARFGEF1-DT, IL27RA, AC135782.3, TLE1, KRT18, CSH2, CXCL12, ENSG00000196301, SPN, H3-3A, BAK1, C1QTNF9B, SPATA24, AL512274.1, ENSG00000225416,
ENSG00000236939, KCNC4-DT, SNX16, SDC1, AL356441.1, SLC2A4RG, PDHA1, GCSIR, RPS6KB1, CDT1, SOS2, LSM5, CHIT1, SEMA4D, POMP, ENSG00000274664, ENSG00000213981, DHRS11, ALG8, AC008897.2, MRPL44, TMEM64, HPRT1, PRRC1, STIM2,
FOXD3, SPRY3, HOXB8, TOR2A, MAGI2, HOXB3, SYMPK, TPMT, EPHX1, DSTYK, NEK1, GEM, TTC39A, ICMT-DT, GABARAPL1, ENSG00000253695, BAMBI, AL022724.2, FES, MMS22L, LINC01511, AL662884.1, PPARG, SEPTIN11, TMEM200B,
NDUFV1, ZNF467, CCDC50, GUSBP11, NECAB2, AL512288.1, BAIAP2-DT, RIPK2, CHDH, FAM120A, MSANTD4, NR4A1, C5AR1, INTS1, SLC6A15, SLC25A35, ENSG00000236153, CDK16, GUSBP2, AMPD3, SH3BP2, NDRG2, SOX2, GBX2-AS1, RLF,
SLN, SPIN4, ARHGAP23, ENSG00000224916, RASGEF1B, TMEM9B, ARL16, BTG3-AS1, AC022146.2, LINC00910, ZNF816-ZNF321P, COPZ1, NOXA1, CSPG4, FGFR1OP2, RNF227, AXIN1, CPNE6, LSG1, FLJ33534, ENSG00000237980, ATG5, AHDC1, MACF1, CCR10,
FMN2, HNRNPF, ENSG00000225979, DERL3, IFITM10, EAF1, ENSG00000266473, IMPDH1, INHBE, AK1, ZGLP1, MIR4479, CPEB2, STEAP2-AS1, ADRA2A, XPO1, NUMBL, DIXDC1, MASTL, GCOM1, IL11RA, PRR14, NME1-NME2, MORC2, DCUN1D1,
IFNGR1, BTBD7, AL355001.2, LIPA, NCAM1, COL5A1, CFAP58-DT, AL672277.1, ZFHX2, ZNF740, PTPDC1, PSMA7, MIR1258, UXS1, DCAF8, CFAP57, ENSG00000249406, AKAP2, RNU2-2, ALX1, HEBP1, PABIR2, HIP1R, PSMG2, PARD6A,
ANKRD11, MCAM, RPL28, MRPL16, ACSS2, NKX6-1, MIR9-1HG, MALSU1, CD52, CDK7, TSEN34, DHCR7, PRECSIT, AC134043.2, GIGYF2, PPP2R1A, CBR1, ENSG00000233708, AL359258.2, ENSG00000275198, MAGI2-AS3, ZFHX3-AS1, AC007849.1, PCF11, ARPC1A,
SCUBE1, AIFM3, PDP1, ENOPH1, RNF103, KCNT1, CEP164, SMCO4, HTR7P1, PIK3R3, XPNPEP3, RABGAP1, DUSP4, IKBKE, LGALS7B, TRAF3IP2, CAPNS1, PHB1, AC026803.1, LINC01748, TRIP13, OLFML2B, CCDC92, VPS26A, KRTDAP,
LOC105372295, ST8SIA6, TSPAN14, MED21, TMEM229A, NACC2, NEFM, ENSG00000237753, OPRL1, DDIAS, ENC1, EFCAB3, CARD14, ENSG00000167774, ENSG00000256196, ENSG00000239911, VIPR2, PRDM15, ENSG00000254854, CKLF-CMTM1, TPM1, ENSG00000226822, ZNF892, RAX2, RPLP0P2,
NFIC, ALKBH7, SEM1, ENKD1, ENSG00000267265, RNU6-1160P, TNS2-AS1, ALG6, ENSG00000279590, CACTIN, ENSG00000279212, SPATA6L, OLFML3, B3GALT9, SUPV3L1, ENSG00000280155, RAB13, CUEDC2, KREMEN2, AP005264.1, AC139795.2, MIR4492, RIMKLB, LINC02138, RORA,
ENSG00000204422, AFG1L, EP300, GNG8, KCNN1, AL356752.1, ENSG00000229931, IL17RB, CDC27, ENSG00000232022, CORO1B, RASSF4, RPAIN, ENSG00000260729, METRNL, FNDC1-AS1, ACOX2, RGL1, INO80B-WBP1, ATP23, MAP3K11, ABCC13, LTBP2, SPRY1, AC015660.2,
NCAPD3, AC243585.2, AC242426.3, STUB1-DT, FBXW7, HAPSTR1, SNORA78, ZNF324, TNRC18, EIF5A, ENSG00000235042, AC105105.3, TRIM59-IFT80, SLC2A1-DT, U7, WNT7A, RFX5, KDM5C, C1orf52, LENG8, MUS81, BORCS7, MEN1, MRTFB, EGFR,
CRACDL, CCDC169-SOHLH2, GRHL3, METTL6, ARHGEF6, EMD, GPRC5C, HMOX1, CFAP410, DOCK3, SLC27A1, ATP2A2, CTDNEP1, C17orf75, RNU6-859P, NECTIN2, ITPK1, MEF2C, SNORA57, LOC105370047, ZC3H18, UBE2E2-DT, TUBGCP2, ENSG00000231840, PLD1,
ENSG00000279811, PI4K2A, ENSG00000170919, MSRB2, ZNF589, CNTFR, ENSG00000278013, PFN4, PURG, TBCB, RGL3, CRABP2, ICA1L, CCT6A, FO704657.1, RUBCN, DDX59-AS1, COL9A2, ZNF214, ARMC5, PSMG4, FGR, MROH1, ACVR2B, DNAJB1,
ZNF487, ULK1, AC005256.1, ATP5MJ, LAYN, TSC2, RPS6KA4, ITGA9-AS1, E2F5, MBD5, IL17RC, ARHGEF37, NINJ1, ENSG00000235785, RING1, STK10, RMDN3, PSAPL1, TAF3, COLEC11, LINC02731, LSM1, FBXO36, REV3L, MRPS24,
ASAP3, C6orf58, PLEKHM2, GTPBP8, ENSG00000273860, GSAP, AC074212.1, PACSIN1, RAP2A, RAB23, THOC7, GNPAT, BAIAP2L1, ADORA1, SLC68A1, SUN1, ENSG00000280417, AC005759.1, AL358790.1, RNF216, MAPK3, SLC35F4, ENSG00000267120, STARD4, ACTR3,
TAC1, ZNF529, FAM168A, GATA6-AS1, LOC101929270, UBE4B, RNA5SP321, ALDH7A1, ENSG00000268744, LINC01567, PPP3CB-AS1, NUFIP1, PIH1D1, KPNB1-DT, TBC1D4, VPS18, SLC25A53, AC015795.1, CLPTM1L, ISCA1, ZNF529-AS1, TREX2, TEX2, ITIH3, LOC105371899,
MOB1A, CHRNB2, LOC100421116, EXOSC9, COL25A1, CHCHD2P1, GS1-24F4.2, MRPL50, TOB1, HAUS5, SLC4A8-AS1, RAB21, ENSG00000214264, DHH-AS1, ENSG00000259251, AC093752.2, COX16, GPD1L, HIF1A-AS3, ENSG00000230138, ACTR6, RHOBTB2, ENSG00000238290, ACAP3, AC005606.2,
KCNAB2, RNA5SP146, PRAF2, BCL2L12, IDS, ENSG00000226580, EXO5, CYP7B1, LINC02210-CRHR1, GPRIN2, VASP, EXOC3, FXYD4, KCNA1, BRINP2, ISG20, SART3, AC084125.1, ENSG00000232789, RTN4RL1, SNHG33, CAST, TTC28, CEBPG, AC023790.2,
IFNL1, BRWD1, ABCC4, TDRKH-AS1, ENSG00000165121, LPCAT3, MDGA1, EXOG, ENSG00000228350, PPP3CA, ZSCAN20, HCP5, ROBO3, SEPTIN7, VCL, PMPCA, AC009803.3, KPNB1, KBTBD6, JPX, ENSG00000267598, AL357514.1, PPFIA1, ARPC4-TTLL3, EOLA1-DT,
LINC00665, USH1G, SHC1, CDKN2A, ENSG00000253266, NRSN2-AS1, PARD3B, VEZT, TMED3, ERP44, HSD17B6, C21orf58, ENSG00000223478, NFKB1, SAMD5, ENSG00000188185, ENSG00000234233, ERBB2, MAOA, GOLIM4, CCDC6, BCAR3, ABCE1, ALG3, TCF7,
BMP8A, LSM14B, SNORD55, WTAP, EPS8L2, LIMS2, MCRIP1, PICALM, H3-3B, TGFB2, VSIG1, ERO1A, AKNA, SHARPIN, SEMA6C, LINC02506, ACTN2, ENSG00000269859, OFD1, UTS2B, TBCD, LIN52, PIK3R1, LINC01750, SLC3A2,
PIK3AP1, STX18, DTL, RELT, DNAH14, TSC22D1, RBPMS-AS1, SPEG, SLCO4C1, UBXN8, CEP250, PKIG, STAC2, LRRC49, DCAF6, ENSG00000188223, AC093503.1, DNAI1, TBC1D1, CAMK2B, GDPD1, TMEM63A, CHRNA4, SLC13A4, ALS2CL,
DISC1, ENSG00000235319, PPFIBP1, CCL3-AS1, DHX29, SNORD13, ST3GAL2, PYGO1, AL596094.1, CCL4, COL12A1, KCTD5, G6PC3, MRPL14, DLX6, P4HA1, CXXC5-AS1, CACFD1, ENSG00000248916, TMEM229B, NELL2, RPS4X, PIK3CD, ADAMTS2, ENSG00000267858,
SSTR5-AS1, AL137078.1, LDLRAP1, ISG20L2, ERCC6L2, SRD5A2, CCDC127, SORBS3, WDR43, ITGB6, METTL22, ENSG00000228685, ZNF345, CIAPIN1, FAM131C, PTGR1, ENSG00000276784, SRRM2-AS1, ELOVL1, DYRK3, SELENOI, FPGT-TNNI3K, ENSG00000267642, TBC1D13, NOS1AP,
SVIL-AS1, FA2H, AL139161.1, HOXA2, CCM2L, DSE, ENSG00000215067, SLC26A11, HMGCL, LOC93429, CD274, TMPRSS4, MCOLN3, TFAP2E-AS1, IRF2BPL, ENSG00000266904, ENSG00000232354, MIR3663HG, PRMT2IP, VPS26C, ZNF341-AS1, ZBTB44, DNAJB11, ENSG00000271040, ENSG00000230834,
ZHX2, PPP1R14C, ENSG00000232412, AC139149.1, ENSG00000273734, ST6GAL1, BAP1, KCNK5, NDUFA8, GMPPA, RDM1, SEC63, TRIM21, GPD2, BCKDHA, NEUROG3, ZNF547, HLA-DOA, AL022313.2, RN7SKP167, ZSCAN31, NCOA1, AXDND1, ZNF689, RGS3,
ST7L, ENSG00000238287, USP40, SLC38A4, AL139384.2, ZNF10, ENSG00000280186, SP4, LOC122526780, CHAF1B, ENSG00000272081, CYP39A1, SRSF2, PPIE, ENSG00000273155, STMN2, AC087280.2, CTPS2, IBA57, LINC01117, NPM3, B4GAT1, RHOD, STOX2, TTBK1,
AC142472.1, CIBAR1-DT, MED30, DEPP1, PLPBP, KLHL20, MAP2K1, AC092944.1, SLF2, AGPAT2, ALOX5, ORC5, LINC01504, RAD52, GNRHR2, SPAG1, FOXS1, ENSG00000273784, HNRNPAB, MIR346, COL6A3, AL442128.2, CAMLG, AL162412.1, AL450992.1,
NT5M, RAB27A, RPL23A, MEOX1, HAUS8, LOC124909376, TBC1D2B, ERI2, ENSG00000228481, TTC9, U2AF1L4, SAXO2, ENSG00000260475, AP006287.2, DHX32, LOC101927344, RUMY2, ENSG00000233255, POLA1, CAPN7, ENSG00000239969, FABP5P3, NEMP2-DT, TGFBR3, EMC4,
CDYL-AS1, SIPA1L1, USP9X, DOCK9, HMGA1, MIR132, NOSIP, FITM2, PRDM10-DT, RNF19A, LMAN1, LONP1, LINC01607, CPVL, ETHE1, ENSG00000215381, NAGK, RPL27A, TNXB, LRRC37A5P, ZNF674-AS1, C4orf46, CNTNAP2, CDC42EP5, KCNC1,
PIM3, SYNGR4, AC096920.1, CD22, REEP2, TTC3, LINC01523, SFXN1, DLG4, SZRD1, MRPS31, CSMD2, ELOVL6, LEKR1, CEP83-DT, GRIP2, ILRUN-AS1, MUC6, NNMT, PTENP1, ZNF425, PRC1, GPR85, AL139412.1, ARMH4,
HGSNAT, ENSG00000279803, TRAPPC11, SLC19A3, CLBA1, RNF168, C10orf53, AURKAIP1, USP3-AS1, UNC5A, EMX1, GGA3, STK38L, CMTM3, ENSG00000228393, HOTAIR, DHPS, PRX, HID1, DNAJB5, AC073842.2, TPM4, SEPTIN7-DT, AP003559.1, MYD88,
FAM89A, ADPRS, ZFP36L2, KLRK1-AS1, BUD13, MET, ANKRD13B, MYL5, LCP1, CCDC57, DDX55, NTHL1, R3HCC1L, RPL22P3, MTAP, CHCHD2, UTP14A, FAM111B, GFOD1, FHDC1, SMAP2, ENSG00000279567, UQCR10, DPP9, DGKA,
SSBP3, ADAMTS17, LSM3, MPHOSPH10, AC008736.2, CDKL2, XPOT, PVALB, AK5, ANXA2R, CHST3, ELOVL4, CHST13, CA10, PPP6R1, PLEKHG1, AKR1A1, AC124067.2, SLC41A2, AC108134.2, DYNLT2, ACD, SOCS4, ZFPL1, PSTPIP1,
ZMYND8, RN7SL391P, ENSG00000115239, A2M, LZIC, NMD3, FAM184A, CENPC, LINC01656, TVP23B, FBXW11, OCEL1, AL590666.3, EMX2, ZNF790-AS1, XPOTP1, ENSG00000255198, ZNF704, RAP2B, RPP14, ZPLD2P, ENSG00000140650, ENSG00000279829, SRP68, BPGM,
SOCS2-AS1, C16orf90, PARP11, PHACTR3, TMEM44, STX8, CRAMP1, ELAPOR1, SS18, DVL2, ROCK1, STAG2, BCL2, PTGR3, ENSG00000259650, ENSG00000272661, ENSG00000239445, SCOC, LDLRAD4-AS3, ATAD3B, EEPD1, PIGU, CCDC137, USP36, CHIC1,
LETM1, PJA2, ME2, DYNC2I2, ANKMY2, CACNG8, ENSG00000277511, TENM4, AC005229.4, ENSG00000253102, SPATA32, GLS, CDK10, CRIP2, ATP1A3, HOXA-AS3, PIP5K1A, RNASET2, MFF-DT, ENSG00000279066, ENSG00000269961, PRDM6-AS1, SDC3, GANAB, AKAP1,
RBM42, OSM, ATP2A1, GPN3, SLC22A15, ABRACL, ZNF281, SMYD4, TIMM13, CELF6, EPHB6, AKT2, E2F7, TK2, ENSG00000229167, ELOA-AS1, ARFRP1, MISP3, MKNK2, ZNF592, FAM167A, DNAJC22, RFC4, ERI1, CASP6,
COL6A2, YAP1-DT, ENSG00000259522, EHMT2, LINC01010, RNF11, RBM20, BOD1, ZNF778-DT, PNPLA3, DHDDS, FBXL16, ITGA4, CCDC68, LRRC3-DT, TTYH1, XRCC3, LSM10, KIFC2, RFX2, RXFP4, ANKIB1, SRGAP2C, ACTBL2, ACTR2,
PIK3C2B, RAB31, STOX1, RN7SKP276, AC092162.2, CTNNA1, AC004771.4, TREM2, ENSG00000260678, PIGV, SLC16A1, COL4A1, PEX14, TRIM2, NIP7, SLC25A12, WIF1, ELAC2, ARID2, HEXA-AS1, ATP5ME, PCOLCE, LRRC52, ENSG00000236056, UBE2Q2P12,
SLC44A2, USH1C, ASB7, KCTD14, FANCE, CCL27, CALM1, IGDCC3, MACIR, ENSG00000263293, LDLRAD4, SLC27A6, RFTN1, PTPRD, ISLR2, SELENOM, NAPA, ZNF576, RAB2B, ARHGAP10, BCRP2, C11orf96, SYNC, RPL3, ZMYM4,
IGFBP6, GLT8D2, TTLL6, DDAH2, ENSG00000228201, AC018358.1, MIR210, MIR200B, AF067845.5, ANO3, TRAPPC2, PNPLA7, ENSG00000224043, DDX17, SSC4D, PGGHG, AP5M1, KHDRBS1, DNAJC7, BTN2A2, ENSG00000259115, ZBTB45, PRDX1, BRIX1, LOC105372068,
RASGRF1, GOLGA7, ANXA5, MXI1, ENSG00000262651, GFRA2, NOXO1, GAPDHS, EXOC5, APOM, SECISBP2, TMEM134, ANK1, ENSG00000239899, HOXD10, ZMYND12, TIMELESS, MRPL28, ETFB, MECP2, DDIT4-AS1, AGPS-DT, ASCC1, CTU2, PJA1,
TERT, EXOC6, TMEM150B, MIR6825, ENSG00000214646, TMEM161B-DT, AL357673.2, AP001437.1, LINC01629, NDUFB3, HIRIP3, RBFOX2, PANK2, PHF23, MIPEPP3, SEMA6A, FHOD3, ECI2-DT, URGCP, GNAS-AS1, CNOT9, SLC1A1, CTSH, CDHR3, ZNF566-AS1,
MVB12B, CRHR1, EPB41L1, EBI3, OXLD1, GTF2H1, MLC1, ENSG00000270316, MMP15, EXOSC4, ARHGAP4, STAG3L3, ENSG00000267125, MAP3K8, UBE3D, SIX4, S100B, POLR2E, CBL, AC003991.1, ERBB3, TKT, MIR3918, GUCY1A2, GLIS1,
EIF4G1, SEPTIN3, CARNS1, HNRNPA1, RACGAP1, GAN, TRAF2, NDUFAB1, PLCB3, SLC36A1, PIGM, MYCN, PPP5D1P, COL6A4P1, ENSG00000228274, ENSG00000111671, DHX38, AL844908.2, ZNRF2, LINC00933, PLEKHA3, ORMDL2, AC121338.2, FGFRL1, OGDHL,
ENSG00000105694, HSD17B12, LOC100859919, PHLPP2, DYNC1I1, CDKN2D, ARHGAP29, ZSCAN21, BMS1, TIMM17B, DNAH10, GRK6, AC103952.1, BBS9, MIR4418, ENSG00000251396, LINC01482, ERG, KBTBD11, ALDOA, WDR75, WDR35, MBTPS2, TENT2, PYCR2,
ENSG00000263311, ENSG00000234695, S100A5, BAZ2A, NUMA1, AMN1, EPN1, SF3B2, MCC, F2RL3, NIF3L1, SLC35F5, AL451085.1, LINC02166, ENSG00000253553, SNX4, TTPAL, TNNI3, FJX1, PYCR3, UIMC1, ENO1-AS1, RIMS3, PDCD6IPP2, GANC,
ARHGEF19, NALCN-AS1, ZNF710-AS1, ENSG00000216560, CHMP4B, AVPR1B, CMC1, PLIN5, ADRA1D, DPH1, SVIP, HIRA, TXNL4B, ENSG00000255513, ARID3B, PDGFC, AL139286.2, ENSG00000198106, ALYREF, CAPG, ZNF224, FPGT, CSAD, EEF2KMT, RPL21P125,
FLAD1, KLHDC1, ROR1-AS1, SPIRE1, TMEM39A, ENSG00000280308, ENSG00000257135, SYN3, FBXL20, CLN8-AS1, LMTK2, OTOP2, SUPT6H, KISS1, XKR7, SNX10, FAM86FP, SERHL2, SEL1L2, CYB5R2, CREG2, ABTB3, COXFA4, SLC35F2, BEST1,
COPB2-DT, ENSG00000256594, SYNRG, TLK1, LINC02724, CENPF, IRF2-DT, TSLIG1, CARD10, ATXN1L, TBC1D10C, ARNT2, AC020611.2, ENSG00000242162, AC092295.1, TSC22D3, ENSG00000240429, ZBTB34, ZDHHC4, ZMYM2, SEC23IP, FAM228B, ANAPC16, ENSG00000260000, ENSG00000151067,
MTCL3, MAN1B1, DSC3, AGPAT3, ZNF765, EFEMP2, ENSG00000272679, OTUD1, NUP155, AP4M1, ATP1B4, ENSG00000213888, RN7SL263P, CCDC12, MIR219A1, SLC1A6, NDUFS8, MAPK8IP3, MFN2, HLA-DRB5, TET3, AC025031.4, RAB3IL1, TMEM9, ENSG00000186448,
ENSG00000225398, KCTD9, TMEM132A, NMNAT1, TSPAN13, SCG5, ATL2, PHETA1, HOXA11-AS, GLYCTK, ALDH1L1, RNF123, PHOSPHO1, CPSF1, MORN5, FADS3, SOX12, RICTOR, FGFR4, CNBP, MTURN, KDM5B, ABCG4, ORC6, ZDHHC14,
AF213884.3, PNP, TPCN1, RASSF3, EIF4A2, FCHO2, PRELID2, RPS17, UBIAD1, AKR7A2, LOC100996660, CAT, ACIN1, AGER, POLR2L, STIM2-AS1, CDO1, RPL8, USP11, MIR302D, POLR3K, AP1S1, ENSG00000268510, TLR5, CHRM1,
SRRM2, ENSG00000237493, ATG16L1, ENSG00000279174, MSLN, ADAMTS3, SCNN1A, SLC66A2, TRAPPC2L, TROAP, AL354824.1, PUS7L, NME7, MTUS1-DT, FAM234A, ENSG00000279549, ARHGEF16, MTCL1, SUMO2, WNT5B, SMARCD3, RFESD, ZNF252P-AS1, ERCC1, SETD3,
CFAP68, AC233992.3, PSAT1, LY6E, DNASE1L1, SYNE1, C2CD5, RPS13, ZNF691-DT, PSMD4, NUP42, GPT2, PTK7, PDIK1L, HSBP1L1, RPA2, NSMF, ZNF649, SH2D7, RASIP1, TFIP11, LIMD2, SARS1, LGI4, PAICS,
ATAD2, ENSG00000226912, LCMT1-AS1, CDKN2B-AS1, SRCIN1, RINL, AC104417.2, SLC36A3, LETM2, LINC00667, PSMD9, CKS1B, LINS1, RN7SL521P, POLD1, SPART, NOL11, LRRC45, PILRB, SARAF, DTX3, TRAPPC9, UACA, URAHP, MAP2K5-DT,
ENSG00000275559, KDELR3, PLK2, PKD1, DLGAP4, SRSF11, RBM8A, SERPINI1, AP006621.1, MAN2A1, SMAD1, ATP8B2, DNASE2, CDK5RAP2, TRIM59, C1QTNF2, ENSG00000259132, ENSG00000242337, CAMKK1, ZMAT5, AC010768.2, EPC1, ENSG00000260186, GGTA1, DGKB,
CACNA1F, CSF2RBP1, MIR4733HG, SLC4A3, DCTN6, TMEM238L, AC010761.2, RNF4, ENSG00000267299, LRRC37B, TRMU, IRX5, VAMP2, ARHGAP31-AS1, CBLB, FAM234B, MRPS7, MXRA7, ADD3-AS1, GTF2A1, TFIP11-DT, BRAT1, SRM, ZKSCAN4, MIEF2,
ENSG00000279068, LINC02608, IPO11, TIGD6, NXNL2, TSPOAP1, HDAC4-AS1, LRP10, PLAU, SCMH1, GRIN2D, BICD1, COX11, PHACTR4, YPEL3, AC009097.4, RAVER2, ENSG00000246877, MTNAP1, MAD1L1, AMDHD2, CACNB4, GGA1, ITFG1, GABPA
